Phenotype: metal resistance: decreased (calcium(2+))
Species: Saccharomyces cerevisiae S288C
Database: Saccharomyces Genome Database phenotype annotations
Parent terms: is a metal resistance: decreased

Genes whose perturbation gives this phenotype (1):
- MNR2 (putative Mg(2+) transporter MNR2): null, classical genetics PMID:19720860
